Toxic Encephalitis
Homo sapiens, DisGeNET, curated associations

UMLS: C0154659
Class: Injury or Poisoning

Associated genes (29):
- ADCYAP1 (adenylate cyclase activating polypeptide 1): score 0.30; CTD; 1 papers
- ADD3 (adducin 3): score 0.30; CTD; 1 papers
- ADRA1B (adrenoceptor alpha 1B): score 0.30; CTD; 1 papers
- ALOX5AP (arachidonate 5-lipoxygenase activating protein): score 0.30; CTD; 1 papers
- BCHE (butyrylcholinesterase): score 0.30; CTD; 1 papers
- BCL2L1 (BCL2 like 1): score 0.30; CTD; 1 papers
- CASP3 (caspase 3): score 0.30; CTD; 1 papers
- CCK (cholecystokinin): score 0.30; CTD; 1 papers
- CD3D (CD3 delta subunit of T-cell receptor complex): score 0.30; CTD; 1 papers
- CYP3A5 (cytochrome P450 family 3 subfamily A member 5): score 0.30; CTD; 1 papers
- NQO1 (NAD(P)H quinone dehydrogenase 1): score 0.30; CTD; 1 papers
- FOS (Fos proto-oncogene, AP-1 transcription factor subunit): score 0.30; CTD; 1 papers
- MTOR (mechanistic target of rapamycin kinase): score 0.30; CTD; 1 papers
- GABRR2 (gamma-aminobutyric acid type A receptor subunit rho2): score 0.30; CTD; 1 papers
- NFE2L2 (NFE2 like bZIP transcription factor 2): score 0.30; CTD; 1 papers
- P2RX1 (purinergic receptor P2X 1): score 0.30; CTD; 1 papers
- ABCB1 (ATP binding cassette subfamily B member 1): score 0.30; CTD; 1 papers
- PLAT (plasminogen activator, tissue type): score 0.30; CTD; 1 papers
- PON1 (paraoxonase 1): score 0.30; CTD; 1 papers
- PRKCD (protein kinase C delta): score 0.30; CTD; 1 papers
- RNASE6 (ribonuclease A family member 6): score 0.30; CTD; 1 papers
- SRSF5 (serine and arginine rich splicing factor 5): score 0.30; CTD; 1 papers
- ST8SIA1 (ST8 alpha-N-acetyl-neuraminide alpha-2,8-sialyltransferase 1): score 0.30; CTD; 1 papers
- TGM1 (transglutaminase 1): score 0.30; CTD; 1 papers
- TIMP3 (TIMP metallopeptidase inhibitor 3): score 0.30; CTD; 1 papers
- PTGES3 (prostaglandin E synthase 3): score 0.30; CTD; 1 papers
- LAT (linker for activation of T cells): score 0.30; CTD; 1 papers
- EGLN1 (egl-9 family hypoxia inducible factor 1): score 0.30; CTD; 1 papers
- CRISPLD2 (cysteine rich secretory protein LCCL domain containing 2): score 0.30; CTD; 1 papers
